Organism: Homo sapiens
Source: miEAA, miRPathDB GO Molecular function mature

microRNAs (1):
hsa-miR-6870-5p

microRNA set: ganglioside GM1 binding
